# NIK deficiency

Organism: Homo sapiens
Source: Orphanet rare diseases and associated genes

A rare, genetic, primary combined T and B cell immunodeficiency characterized by recurrent, severe viral and bacterial infections. Immunologic findings include decreased immunoglobulin levels, decreased numbers of B and NK cells, reduced relative CD19+ B cells in peripheral blood, impaired memory responses to viral infections and defective antigen-specific T-cell proliferation.

Associated genes (1):
- MAP3K14 (mitogen-activated protein kinase kinase kinase 14): disease-causing germline mutation(s) (loss of function), PMID:25406581

Identifier: ORPHA:447731
Parent terms: is a Combined immunodeficiency with low B cells and hypogammaglobulinemia
